Phenotype: Arachnodactyly
Species: Homo sapiens
Database: Human Phenotype Ontology gene annotations
Description: Abnormally long and slender fingers (spider fingers).
Identifier: HP:0001166
Synonyms: Long slender fingers; Long, slender fingers; Spider fingers
Parent terms: is a Slender finger; is a Long fingers

Genes with this phenotype in their diseases (137):
- MOCS3 (molybdenum cofactor synthesis 3): Molybdenum cofactor deficiency, type B2 (OMIM:621373, 1/1)
- TGFBR1 (transforming growth factor beta receptor 1): Loeys-Dietz syndrome (ORPHA:60030, frequent); Loeys-Dietz syndrome 1 (OMIM:609192, 25/36); Familial thoracic aortic aneurysm and aortic dissection (ORPHA:91387, occasional)
- FOXE3 (forkhead box E3): Familial thoracic aortic aneurysm and aortic dissection (ORPHA:91387, occasional)
- FGFR2 (fibroblast growth factor receptor 2): Antley-Bixler syndrome without genital anomalies or disordered steroidogenesis (OMIM:207410)
- DPAGT1 (dolichyl-phosphate N-acetylglucosaminephosphotransferase 1): DPAGT1-CDG (ORPHA:86309, occasional)
- SKI (SKI proto-oncogene): Shprintzen-Goldberg syndrome (OMIM:182212, 34/37); Shprintzen-Goldberg syndrome (ORPHA:2462, very frequent)
- ZNF469 (zinc finger protein 469): Brittle cornea syndrome (ORPHA:90354, occasional)
- OSGEP (O-sialoglycoprotein endopeptidase): Galloway-Mowat syndrome 3 (OMIM:617729, 1/2)
- FIGLA (folliculogenesis specific bHLH transcription factor): 46,XX gonadal dysgenesis (ORPHA:243, very rare)
- UGGT1 (UDP-glucose glycoprotein glucosyltransferase 1): Congenital disorder of glycosylation, type IICC (OMIM:621381, 3/11)
- PTCH2 (patched 2): Gorlin syndrome (ORPHA:377, occasional)
- NELFA (negative elongation factor complex member A): Wolf-Hirschhorn syndrome (ORPHA:280, frequent)
- CHRNG (cholinergic receptor nicotinic gamma subunit): autosomal recessive multiple pterygium syndrome (OMIM:265000, 10/11)
- COMT (catechol-O-methyltransferase): 22q11.2 deletion syndrome (ORPHA:567, frequent)
- NR5A1 (nuclear receptor subfamily 5 group A member 1): 46,XX gonadal dysgenesis (ORPHA:243, very rare)
- HNRNPH1 (heterogeneous nuclear ribonucleoprotein H1): neurodevelopmental disorder with craniofacial dysmorphism and skeletal defects (OMIM:620083, 1/1)
- ATP2B1 (ATPase plasma membrane Ca2+ transporting 1): intellectual developmental disorder, autosomal dominant 66 (OMIM:619910, 2/12)
- HEY2 (hes related family bHLH transcription factor with YRPW motif 2): Familial thoracic aortic aneurysm and aortic dissection (ORPHA:91387, occasional)
- PRDM5 (PR/SET domain 5): Brittle cornea syndrome (ORPHA:90354, occasional)
- SMAD2 (SMAD family member 2): Loeys-Dietz syndrome 6 (OMIM:619656, 6/14); Loeys-Dietz syndrome (ORPHA:60030, frequent); Familial thoracic aortic aneurysm and aortic dissection (ORPHA:91387, occasional)
- NSD2 (nuclear receptor binding SET domain protein 2): Wolf-Hirschhorn syndrome (ORPHA:280, frequent)
- H3-3B (H3.3 histone B): Bryant-Li-Bhoj neurodevelopmental syndrome 2 (OMIM:619721, 1/13)
- FARSA (phenylalanyl-tRNA synthetase subunit alpha): Rajab interstitial lung disease with brain calcifications 2 (OMIM:619013, 1/1)
- DSE (dermatan sulfate epimerase): Ehlers-Danlos syndrome, musculocontractural type 2 (OMIM:615539, 1/1)
- SLC2A10 (solute carrier family 2 member 10): Arterial tortuosity syndrome (ORPHA:3342, occasional); arterial tortuosity syndrome (OMIM:208050, 6/15)
- PQBP1 (polyglutamine binding protein 1): Hamel cerebro-palato-cardiac syndrome (ORPHA:93946, very frequent)
- STUB1 (STIP1 homology and U-box containing protein 1): Autosomal recessive cerebellar ataxia due to STUB1 deficiency (ORPHA:412057, frequent)
- FBN1 (fibrillin 1): Neonatal Marfan syndrome (ORPHA:284979, very frequent); ectopia lentis 1, isolated, autosomal dominant (OMIM:129600, 4/37); Marfan syndrome (OMIM:154700, 124/197); 4 more
- FLNA (filamin A): frontometaphyseal dysplasia 1 (OMIM:305620, 5/11)
- ZEB2 (zinc finger E-box binding homeobox 2): Mowat-Wilson syndrome due to a ZEB2 point mutation (ORPHA:261552, occasional); Mowat-Wilson syndrome due to monosomy 2q22 (ORPHA:261537, occasional)
- SMS (spermine synthase): X-linked intellectual disability, Snyder type (ORPHA:3063, frequent)
- ZSWIM7 (zinc finger SWIM-type containing 7): 46,XX gonadal dysgenesis (ORPHA:243, very rare)
- CPLX1 (complexin 1): Wolf-Hirschhorn syndrome (ORPHA:280, frequent)
- TGFB2 (transforming growth factor beta 2): Loeys-Dietz syndrome (ORPHA:60030, frequent); Loeys-Dietz syndrome 4 (OMIM:614816, 35/66); Familial thoracic aortic aneurysm and aortic dissection (ORPHA:91387, occasional)
- PIGG (phosphatidylinositol glycan anchor biosynthesis class G (EMM blood group)): Wolf-Hirschhorn syndrome (ORPHA:280, frequent)
- HNRNPH2 (heterogeneous nuclear ribonucleoprotein H2): intellectual developmental disorder, X-linked, syndromic, Bain type (OMIM:300986, 1/6)
- TGFBR2 (transforming growth factor beta receptor 2): Loeys-Dietz syndrome 2 (OMIM:610168, 10/16); Loeys-Dietz syndrome (ORPHA:60030, frequent); Familial thoracic aortic aneurysm and aortic dissection (ORPHA:91387, occasional)
- SRSF1 (serine and arginine rich splicing factor 1): neurodevelopmental disorder with dysmorphic facies and behavioral abnormalities (OMIM:620489, 2/2)
- EMILIN1 (elastin microfibril interfacer 1): arterial tortuosity-bone fragility syndrome (OMIM:620908, 1/6)
- GP1BB (glycoprotein Ib platelet subunit beta): 22q11.2 deletion syndrome (ORPHA:567, frequent)
- NPR2 (natriuretic peptide receptor 2): tall stature-scoliosis-macrodactyly of the great toes syndrome (OMIM:615923, 1/1)
- COL11A1 (collagen type XI alpha 1 chain): Stickler syndrome type 2 (OMIM:604841)
- NUP107 (nucleoporin 107): Galloway-Mowat syndrome 7 (OMIM:618348); nephrotic syndrome, type 11 (OMIM:616730); 46,XX gonadal dysgenesis (ORPHA:243, very rare)
- PEPD (peptidase D): Prolidase deficiency (ORPHA:742, frequent)
- CTSC (cathepsin C): Haim-Munk syndrome (OMIM:245010); Papillon-Lefèvre syndrome (ORPHA:678, occasional); Haim-Munk syndrome (ORPHA:2342, frequent)
- C1R (complement C1r): Ehlers-Danlos syndrome, periodontal type 1 (OMIM:130080, occasional)
- BCR (BCR activator of RhoGEF and GTPase): Distal 22q11.2 microdeletion syndrome (ORPHA:261330, occasional)
- LOX (lysyl oxidase): Familial thoracic aortic aneurysm and aortic dissection (ORPHA:91387, occasional)
- YRDC (yrdC N6-threonylcarbamoyltransferase domain containing): Galloway-Mowat syndrome 10 (OMIM:619609, 2/3)
- PTCH1 (patched 1): Gorlin syndrome (ORPHA:377, occasional)
- PLOD1 (procollagen-lysine,2-oxoglutarate 5-dioxygenase 1): Ehlers-Danlos syndrome, kyphoscoliotic type 1 (OMIM:225400)
- CNTN1 (contactin 1): Compton-North congenital myopathy (OMIM:612540)
- LAGE3 (L antigen family member 3): Galloway-Mowat syndrome 2, X-linked (OMIM:301006, 1/3)
- BNC1 (basonuclin zinc finger protein 1): 46,XX gonadal dysgenesis (ORPHA:243, very rare)
- PIEZO2 (piezo type mechanosensitive ion channel component 2): arthrogryposis, distal, with impaired proprioception and touch (OMIM:617146, 4/10); arthrogryposis- oculomotor limitation-electroretinal anomalies syndrome (OMIM:108145); Arthrogryposis-oculomotor limitation-electroretinal anomalies syndrome (ORPHA:1154, frequent); 2 more
- SMAD3 (SMAD family member 3): Aneurysm-osteoarthritis syndrome (ORPHA:284984, frequent); aneurysm-osteoarthritis syndrome (OMIM:613795, 42/125); Loeys-Dietz syndrome (ORPHA:60030, frequent); 1 more
- BMP1 (bone morphogenetic protein 1): osteogenesis imperfecta type 13 (OMIM:614856, 2/2)
- MRPS22 (mitochondrial ribosomal protein S22): 46,XX gonadal dysgenesis (ORPHA:243, very rare)
- PRKG1 (protein kinase cGMP-dependent 1): Familial thoracic aortic aneurysm and aortic dissection (ORPHA:91387, occasional)
- LETM1 (leucine zipper and EF-hand containing transmembrane protein 1): Wolf-Hirschhorn syndrome (ORPHA:280, frequent)
- UFD1 (ubiquitin recognition factor in ER associated degradation 1): 22q11.2 deletion syndrome (ORPHA:567, frequent)
- SMAD4 (SMAD family member 4): Familial thoracic aortic aneurysm and aortic dissection (ORPHA:91387, occasional)
- VPS13B (vacuolar protein sorting 13 homolog B): Cohen syndrome (ORPHA:193, very frequent)
- SMARCE1 (SWI/SNF related BAF chromatin remodeling complex subunit E1): Coffin-Siris syndrome 5 (OMIM:616938)
- EFEMP1 (EGF-like fibulin extracellular matrix protein 1): cutis laxa, autosomal recessive, type 1d (OMIM:620780, 3/3)
- ACTA2 (actin alpha 2, smooth muscle): Familial thoracic aortic aneurysm and aortic dissection (ORPHA:91387, occasional)
- ZDHHC9 (zDHHC palmitoyltransferase 9): Lujan-Fryns syndrome (ORPHA:776, frequent); intellectual developmental disorder, X-linked, syndromic, Raymond type (OMIM:300799)
- POLR3H (RNA polymerase III subunit H): 46,XX gonadal dysgenesis (ORPHA:243, very rare)
- SIN3A (SIN3 transcription regulator family member A): chromosome 15q24 deletion syndrome (OMIM:613406)
- PAPPA2 (pappalysin 2): Short stature, Dauber-Argente type (OMIM:619489, 2/2)
- XYLT2 (xylosyltransferase 2): spondylo-ocular syndrome (OMIM:605822, 1/2)
- FBN2 (fibrillin 2): congenital contractural arachnodactyly (OMIM:121050, 104/124); Congenital contractural arachnodactyly (ORPHA:115, very frequent)
- MFAP5 (microfibril associated protein 5): aortic aneurysm, familial thoracic 9 (OMIM:616166, 2/6); Familial thoracic aortic aneurysm and aortic dissection (ORPHA:91387, occasional)
- SOX6 (SRY-box transcription factor 6): Tolchin-Le Caignec syndrome (OMIM:618971, 2/19)
- PYCR2 (pyrroline-5-carboxylate reductase 2): PYCR2-related microcephaly-progressive leukoencephalopathy (ORPHA:481152, occasional); leukodystrophy, hypomyelinating, 10 (OMIM:616420)
- ASPH (aspartate beta-hydroxylase): facial dysmorphism-lens dislocation-anterior segment abnormalities-spontaneous filtering blebs syndrome (OMIM:601552, 4/5)
- PSMC3IP (PSMC3 interacting protein): 46,XX gonadal dysgenesis (ORPHA:243, very rare)
- NALCN (sodium leak channel, non-selective): Congenital limbs-face contractures-hypotonia-developmental delay syndrome (ORPHA:562528, very rare)
- BRD4 (bromodomain containing 4): Cornelia de Lange syndrome 6 (OMIM:620568, 1/1)
- NARS1 (asparaginyl-tRNA synthetase 1): neurodevelopmental disorder with microcephaly, impaired language, epilepsy, and gait abnormalities (OMIM:619092, 2/8)
- B3GALT6 (beta-1,3-galactosyltransferase 6): B3GALT6-related spondylodysplastic Ehlers-Danlos syndrome (ORPHA:536467, frequent)
- BGN (biglycan): Meester-Loeys syndrome (OMIM:300989, 4/10)
- SON (SON DNA and RNA binding protein): ZTTK syndrome (ORPHA:500150, occasional)
- ACTG2 (actin gamma 2, smooth muscle): Familial visceral myopathy (ORPHA:2604, occasional)
- FSHR (follicle stimulating hormone receptor): 46,XX gonadal dysgenesis (ORPHA:243, very rare)
- SUFU (SUFU negative regulator of hedgehog signaling): Gorlin syndrome (ORPHA:377, occasional)
- AMER1 (APC membrane recruitment protein 1): osteopathia striata with cranial sclerosis (OMIM:300373)
- FBXO11 (F-box protein 11): intellectual developmental disorder with dysmorphic facies and behavioral abnormalities (OMIM:618089, 1/20)
- MAT2A (methionine adenosyltransferase 2A): Familial thoracic aortic aneurysm and aortic dissection (ORPHA:91387, occasional)
- TBX1 (T-box transcription factor 1): 22q11.2 deletion syndrome (ORPHA:567, frequent)
- MYLK (myosin light chain kinase): Familial thoracic aortic aneurysm and aortic dissection (ORPHA:91387, occasional)
- B4GALT7 (beta-1,4-galactosyltransferase 7): B4GALT7-related spondylodysplastic Ehlers-Danlos syndrome (ORPHA:75496, very frequent); Ehlers-Danlos syndrome, spondylodysplastic type, 1 (OMIM:130070)
- IPO8 (importin 8): VISS syndrome (OMIM:619472, 12/19); Loeys-Dietz syndrome (ORPHA:60030, frequent)
- RNU4-2 (RNA, U4 small nuclear 2): neurodevelopmental disorder with hypotonia, brain anomalies, distinctive facies, and absent language (OMIM:620851, 1/50)
- MSH4 (mutS homolog 4): 46,XX gonadal dysgenesis (ORPHA:243, very rare)
- POR (cytochrome p450 oxidoreductase): Congenital adrenal hyperplasia due to cytochrome P450 oxidoreductase deficiency (ORPHA:95699, occasional); Antley-Bixler syndrome without genital anomalies or disordered steroidogenesis (OMIM:207410); Antley-Bixler syndrome with genital anomalies and disordered steroidogenesis (OMIM:201750, 2/3)
- DLG4 (discs large MAGUK scaffold protein 4): intellectual developmental disorder 62 (OMIM:618793)
- BMP15 (bone morphogenetic protein 15): 46,XX gonadal dysgenesis (ORPHA:243, very rare)
- SH2B1 (SH2B adaptor protein 1): Distal 16p11.2 microdeletion syndrome (ORPHA:261222, very frequent)
- ASXL3 (ASXL transcriptional regulator 3): Bainbridge-Ropers syndrome (OMIM:615485, 2/12); Bainbridge-Ropers syndrome (ORPHA:352577, occasional)
- CBS (cystathionine beta-synthase): Homocystinuria due to cystathionine beta-synthase deficiency (ORPHA:394, very frequent); classic homocystinuria (OMIM:236200, 3/4)
- HERC1 (HECT and RLD domain containing E3 ubiquitin protein ligase family member 1): macrocephaly, dysmorphic facies, and psychomotor retardation (OMIM:617011); Megalencephaly-severe kyphoscoliosis-overgrowth syndrome (ORPHA:457359, very frequent)
- CIC (capicua transcriptional repressor): intellectual developmental disorder, autosomal dominant 45 (OMIM:617600, 1/5)
- CTBP1 (C-terminal binding protein 1): Wolf-Hirschhorn syndrome (ORPHA:280, frequent)
- RREB1 (ras responsive element binding protein 1): 22q11.2 deletion syndrome (ORPHA:567, frequent)
- FBLN5 (fibulin 5): cutis laxa, autosomal recessive, type 1A (OMIM:219100)
- CYP26B1 (cytochrome P450 family 26 subfamily B member 1): lethal occipital encephalocele-skeletal dysplasia syndrome (OMIM:614416)
- MTM1 (myotubularin 1): X-linked myotubular myopathy (OMIM:310400, 9/21)
- SCARF2 (scavenger receptor class F member 2): van den Ende-Gupta syndrome (OMIM:600920); Van den Ende-Gupta syndrome (ORPHA:2460, very frequent)
- RECQL (RecQ like helicase): RECON progeroid syndrome (OMIM:620370, 1/3)
- ALG14 (ALG14 UDP-N-acetylglucosaminyltransferase subunit): myopathy, epilepsy, and progressive cerebral atrophy (OMIM:619036, 1/5)
- NKAP (NFKB activating protein): intellectual developmental disorder, X-linked, syndromic, Hackmann-Di Donato type (OMIM:301039, 8/10)
- UPF3B (UPF3B regulator of nonsense mediated mRNA decay): Lujan-Fryns syndrome (ORPHA:776, frequent)
- ELN (elastin): Familial thoracic aortic aneurysm and aortic dissection (ORPHA:91387, occasional)
- RNU5B-1 (RNA, U5B small nuclear 1): neurodevelopmental disorder with seizures and joint laxity (OMIM:621302, 1/4)
- TGFB3 (transforming growth factor beta 3): Rienhoff syndrome (OMIM:615582, 17/44); Loeys-Dietz syndrome (ORPHA:60030, frequent); Familial thoracic aortic aneurysm and aortic dissection (ORPHA:91387, occasional)
- OTUD6B (OTU deubiquitinase 6B): Early-onset seizures-distal limb anomalies-facial dysmorphism-global developmental delay syndrome (ORPHA:505237, occasional)
- MED12 (mediator complex subunit 12): Lujan-Fryns syndrome (ORPHA:776, frequent); intellectual developmental disorder, X-linked, syndromic, Lujan-Fryns type (OMIM:309520)
- SPIDR (scaffold protein involved in DNA repair): 46,XX gonadal dysgenesis (ORPHA:243, very rare)
- AEBP1 (AE binding protein 1): Classical-like Ehlers-Danlos syndrome type 2 (ORPHA:536532, occasional)
- CRKL (CRK like proto-oncogene, adaptor protein): Distal 22q11.2 microdeletion syndrome (ORPHA:261330, occasional)
- MAPK1 (mitogen-activated protein kinase 1): Distal 22q11.2 microdeletion syndrome (ORPHA:261330, occasional)
- UBE3B (ubiquitin protein ligase E3B): Oculocerebrofacial syndrome, Kaufman type (ORPHA:2707, very frequent)
- ARVCF (ARVCF delta catenin family member): 22q11.2 deletion syndrome (ORPHA:567, frequent)
- MYH11 (myosin heavy chain 11): Familial thoracic aortic aneurysm and aortic dissection (ORPHA:91387, occasional)
- FGFR3 (fibroblast growth factor receptor 3): camptodactyly-tall stature-scoliosis-hearing loss syndrome (OMIM:610474, 2/2)
- SEC24C (SEC24 homolog C, COPII component): 22q11.2 deletion syndrome (ORPHA:567, frequent)
- ABL1 (ABL proto-oncogene 1, non-receptor tyrosine kinase): congenital heart defects and skeletal malformations syndrome (OMIM:617602, 1/6)
- SATB2 (SATB homeobox 2): 2q32q33 deletion syndrome (ORPHA:251019, occasional); chromosome 2q32-q33 deletion syndrome (OMIM:612313)
- JMJD1C (jumonji domain containing 1C): 22q11.2 deletion syndrome (ORPHA:567, frequent)
- THSD4 (thrombospondin type 1 domain containing 4): Familial thoracic aortic aneurysm and aortic dissection (ORPHA:91387, occasional)
- EFEMP2 (EGF-like fibulin extracellular matrix protein 2): cutis laxa, autosomal recessive, type 1B (OMIM:614437, 2/2); Familial thoracic aortic aneurysm and aortic dissection (ORPHA:91387, occasional)
- PHF8 (PHD finger protein 8): intellectual developmental disorder, X-linked, syndromic, Siderius type (OMIM:300263, 1/7)
- HIRA (histone cell cycle regulator): 22q11.2 deletion syndrome (ORPHA:567, frequent)
- NPR3 (natriuretic peptide receptor 3): Boudin-Mortier syndrome (OMIM:619543, 1/4)
- COL2A1 (collagen type II alpha 1 chain): Stickler syndrome type 1 (OMIM:108300)
- CHST14 (carbohydrate sulfotransferase 14): Ehlers-Danlos syndrome, musculocontractural type 1 (OMIM:601776)
